Organism: Homo sapiens
Source: Harmonizome dataset HMDB Metabolites of Enzymes
Set type: metabolite
Association: protein-metabolite associations by manual literature curation
Measurement: association by literature curation

Genes (34):
PLB1, APOE, PNLIPRP2, APOC3, CPT1B, APOA1, APOB, PNLIPRP1, LIPE, LIPG, MOGAT2, MOGAT1, DGAT2, CD36, MGLL, LIPF, CES1, SLC27A1, DGAT1, CETP, PNPLA3, LIPA, CEL, LPL, CPT1A,
PNLIP, MTTP, P4HB, CPT2, APOA5, LIPC, MOGAT3, APOA4, PNPLA4

Gene set: TG(18:3(9Z,12Z,15Z)/20:4(8Z,11Z,14Z,17Z)/o-18:0)
Link: http://www.hmdb.ca/metabolites/HMDB55329
